Organism: Homo sapiens
Source: Enrichr library GeDiPNet 2023
Set type: genes associated with a disease
Resource: http://gedipnet.bicnirrh.res.in/

Genes (15):
AKT2, ALMS1, CIDEC, DCAF17, EIF2AK3, INSR, LEP, LEPR, LIPE, LMNA, NSMCE2, PIK3R1, PPARG, XRCC4, ZMPSTE24

Gene list: Insulin-resistant Diabetes Mellitus
